# sulfite reductase (NADPH) activity

Organism: Candida albicans SC5314
Source: Gene Ontology annotations
Aspect: molecular function
Evidence codes: IBA biological aspect of ancestor

Catalysis of the reaction: hydrogen sulfide + 3 NADP+ + 3 H2O = sulfite + 3 NADPH + 3 H+.

Genes annotated directly (2):
- ECM17 (sulfite reductase (NADPH) subunit beta): contributes to, IBA
- MET10 (sulfite reductase subunit alpha): contributes to, IBA

Identifier: GO:0004783
Synonyms: sulphite reductase (NADPH) activity
Parent terms: is a oxidoreductase activity, acting on a sulfur group of donors, NAD(P) as acceptor
